nervous system process involved in regulation of systemic arterial blood pressure
Rattus norvegicus, Gene Ontology annotations

The regulation of blood pressure mediated by detection of stimuli and a neurological response.

Identifier: GO:0001976
Synonyms: blood pressure regulation by neurological process; neurological process involved in regulation of systemic arterial blood pressure; neurological system process involved in regulation of systemic arterial blood pressure
Parent terms: is a nervous system process; part of regulation of systemic arterial blood pressure
Child terms with annotated genes: regulation of systemic arterial blood pressure by carotid sinus baroreceptor feedback (5); regulation of systemic arterial blood pressure by chemoreceptor signaling (2); regulation of systemic arterial blood pressure by ischemic conditions (2); brain renin-angiotensin system (7); regulation of systemic arterial blood pressure by baroreceptor feedback (7); regulation of systemic arterial blood pressure by aortic arch baroreceptor feedback (1); regulation of systemic arterial blood pressure by neurotransmitter (3)
Aspect: biological process
Evidence codes: ISO sequence orthology

Genes annotated directly (3):
- Mecp2 (methyl CpG binding protein 2): acts upstream of or within, ISO
- Drd2 (dopamine receptor D2): acts upstream of or within, ISO
- Calca (calcitonin-related polypeptide alpha): acts upstream of or within, ISO

Further genes annotated to more specific terms (20):
- Ace2 (angiotensin converting enzyme 2)
- Adra1a (adrenoceptor alpha 1A)
- Adra1b (adrenoceptor alpha 1B)
- Adra1d (adrenoceptor alpha 1D)
- Agt (angiotensinogen)
- Agtr1a (angiotensin II receptor, type 1a)
- Agtr2 (angiotensin II receptor, type 2)
- Asic2 (acid sensing ion channel subunit 2)
- Cartpt (CART prepropeptide)
- Chrm3 (cholinergic receptor, muscarinic 3)
- Chrna7 (cholinergic receptor nicotinic alpha 7 subunit)
- Kcnk3 (potassium two pore domain channel subfamily K member 3)
- Manf (mesencephalic astrocyte-derived neurotrophic factor)
- Mif (macrophage migration inhibitory factor)
- Nav2 (neuron navigator 2)
- P2rx2 (purinergic receptor P2X 2)
- Rps6ka2 (ribosomal protein S6 kinase A2)
- Sod2 (superoxide dismutase 2)
- Tacr1 (tachykinin receptor 1)
- Tnni3 (troponin I3, cardiac type)
